# PDX1 (pancreatic and duodenal homeobox 1)

Organism: Homo sapiens
Source: ChEA3 tissue library, ovary
Content: genes co-expressed with the factor in samples of this tissue

Co-expressed genes (300):
PCNAP3, OR7E109P, RP11-397G5.2, KRTAP5-3, POM121L3P, CD5, RP11-54D18.4, OR11G2, LRFN2, RPL7AP23, GUSB, HOMER2P2, AC008522.1, UQCRC1, RP11-419C19.1, OR6B3, RP11-347H15.5, RP11-548K12.1, THRA, OR51B8P, C4orf17, HSPBAP1, ARHGEF28, CTB-20D2.1, RP11-159H10.4,
C19orf84, MRPL40, TGIF2LY, DRC8, KRT17P6, PRSS29P, FAM25EP, RP11-113D19.9, GAPDHP49, RP11-989E6.1, BMP4, NRBF2P2, EFL1P2, TMEM185AP1, RAB3C, CD177, HOATZ, OR13D2P, RP11-548B3.3, DPRXP4, RP11-6F2.3, PCDHB4, TPTE2P2, CTD-3145H4.1, OR11N1P,
UBQLN4P1, RP11-195E2.1, INO80B, EYA1, CTBP2P6, NDUFAF3, ANKMY1, C2CD2L, HSP90AB6P, RP3-406C18.1, TAF15, KRTAP8-1, SRP54-AS1, AZGP1P1, HNRNPUL2-BSCL2, METTL16, TNIP3, IBA57, FAM193A, MYH16, SNURF, CCSER2, BTBD9, OR8C1P, PCARE,
UCKL1, MUC21, EFHB, PPP1R1AP1, RP11-730G20.2, DIPK1C, ODAD4, RP11-503I22.2, RPL23AP35, SIGLEC31P, ITGAE, NEDD9, CASTOR3P, FTH1P7, NUCLEOLINP1, NFIX, KRT17P1, UGT1A7, VAMP1, POM121L8P, GTF2IRD1, PITPNM3, PUS7L, COX20P1, SOX5,
ZFAND3, KRT8P34, GALR1, FAM197Y7, FASLG, EXOC3L4, SSX2, HNRNPA1P31, TAOK3, PGA4, DDX52, ABC12-47964100C23.1, ALG3, METTL3, AHCYP8, TMUB2, TMEM151B, DOC2GP, SNAPC4, TRBV11-3, POLR2CP1, UTP14C, AC007312.3, ENSAP1, TTLL11,
FO538757.2, YTHDF1P1, HSPD1P14, TNFRSF13B, RP11-274B21.2, ZNF839, AL133244.1, RPS18P1, RP11-334L9.1, AC098831.4, GFRAL, ZNF675, AK7, TSPAN17, GS1-54N10.1, HRK, RP11-125H8.1, IL2RA, RPL12P34, SYT1, GTF2IP13, AKIRIN1P2, TJP3, DHX36, SEMA6D,
SUN2, AKAP8P1, CH507-42P11.8, OR52R1, GRM4, CTC-498M16.3, GCFC2, SUMO4, PRELID3BP4, POM121L6P, RP11-509P12.1, AHCYL2, GRM2, ACTR6, AC017079.3, CACFD1, PHOSPHO2, ENOX2, NLRP3, PXMP4, EIF4E2P1, TMEM54, OXCT2P1, NUDT19P5, BUB1B-PAK6,
CRACD, GSG1L, CROCCP5, CDH19, RP11-420K14.9, PIGFP2, SLC30A2, STAG3L3, SSX2B, FBLN5, CICP4, MARCHF3, NFU1P1, YEATS2, PLAGL1, RP11-490G8.1, LHFPL6, SPATA33, PLCB1, SMG7, KLF2P4, SMARCA2, PDE1A, OR2AF1P, MAP3K7,
RUNDC3B, FAM120C, BTNL9, CFAP20DC, TRPV1, CHRNA2, SPIRE1, LRRC75B, RP11-386G11.11, ODAD3, TOP3BP1, RP11-452D2.2, KCNV2, SLC41A3, ERP29P1, C10orf53, TMT1B, CTC-327F10.1, ABHD11, RASA4DP, EFNB2, UBA5, RAB42, LRRC15, HAUS1P3,
AC079112.1, RP5-1115A15.2, KRABD3, SPTA1, SYCE1, EFHC1, SPATA31A7, DPPA2P3, ELL2P3, MINDY4, FAM197Y3, PVRIG, SLCO4C1, EIF6, GUSBP4, CLIP2, BHLHE23, PABPC1P2, RP3-403A15.1, FAR2P2, HGSNAT, SNRPA, EFL1P1, ENKD1, OPRD1,
SEC24A, B3GAT3P1, COLEC12, AC009310.1, RP11-807C20.2, OLA1P3, INKA2, RP11-1H8.6, OR8Q1P, MTND1P22, PPP1R1C, DRAM1, SPATA25, CTNS, AL138479.3, ALDH3B1, SIK1, MANSC1, GOLGA2P11, RP11-529H22.1, TPT1, MACC1, TOPORS, NR2F2, SNX18P5,
AKAP1, USP31, RPS6KC1, TAC4, LAMA2, RP11-57B24.2, FNDC1, ABCB8, IGHV1-45, IFT81, USP36, SMC1A, SPARCL1, CYB561, MAPK10, SEPTIN3, GRIA3, PACSIN1, SNX18P24, GLIS1, PCDHGB2, SOX18, CCL18, LMO1, KDM6A
